# L-cysteine catabolic process

Organism: Dictyostelium discoideum
Source: Gene Ontology annotations
Aspect: biological process
Evidence codes: IBA biological aspect of ancestor

The chemical reactions and pathways resulting in the breakdown of L-cysteine.

Genes annotated directly (1):
- DDB_G0287555 (cysteine dioxygenase): involved in, IBA

Identifier: GO:0019448
Synonyms: L-cysteine breakdown; L-cysteine catabolism; L-cysteine degradation
Parent terms: is a sulfur amino acid catabolic process; is a amino acid catabolic process; is a proteinogenic amino acid catabolic process
